Organism: Candida albicans SC5314
Source: Candida Genome Database phenotype annotations

Genes whose perturbation gives this phenotype (6):
- HSP70 (Hsp70 family chaperone): null, homozygous diploid, classical genetics, mutant grew only in small foci and caused little visible epithelial cell damage PMID:21085601
- ALS3 (adhesin ALS3): null, homozygous diploid, classical genetics, mutant fails to interact with EVs from C. tropicalis or C. glabrata PMID:41632190
- RIM101 (alkaline-responsive transcriptional regulator): null, homozygous diploid, classical genetics, decreased cell monolayer invasion and induction of proinflammatory cytokine response PMID:16040970
- PHR1 (Phr1p): null, homozygous diploid, classical genetics, mutant unable to penetrate a reconstructed human epithelium PMID:20430812
- PLB1 (Plb1p): null, homozygous diploid, classical genetics, decreased capacity to penetrate cell monolayers, although adherence is wild-type PMID:9748287
- RBT1 (adhesin RBT1): reduction of function, homozygous diploid, classical genetics, supernatant from mutant is unable to breach monolayer integrity of an intestinal epithelial cell lin PMID:41165448; null, homozygous diploid, classical genetics, supernatant from mutant is unable to breach monolayer integrity of an intestinal epithelial cell lin PMID:41165448

Phenotype: interaction with host/environment: decreased
Processes relating to interaction with the environment or with a host organism.
